Gene set: ZNF576 human tf ARCHS4 coexpression
Species: Homo sapiens
Database: Enrichr library ARCHS4 TFs Coexp
Set type: genes whose expression correlates most with the named gene across public RNA-seq samples
Resource: http://amp.pharm.mssm.edu/archs4

Genes (299):
CENPM, ZNF273, UQCC2, CUTA, JAGN1, UQCRQ, ATP5PF, RFC2, TIMM21, TIMM10, NDUFC1, MRPL36, TIMM13, TMEM208, UQCRH, MRPL27, NIP7, ANAPC15, ZNHIT3, SDHAF1, CDCA3, TRNAU1AP, LSM7, SLC25A26, NAA38,
POLR2L, ARL16, RTRAF, NDUFB4, SF3B6, RPUSD3, MMACHC, SRP14, RP11-34P1.1, SDHAF3, MRPS7, TIMM8B, POLR2G, DTYMK, ARHGEF39, MRPL55, LAMTOR2, CISD1, ZNF280A, TMEM11, NDUFA6, MRPL46, OTUB1, DPRX, MRPS33,
MRPS18C, HYPK, ZNF723, RPAIN, ZNF766, DGUOK, COX6A1, GPATCH3, NDUFA13, RPS15, MIX23, SERF1B, ATP5PO, RPS14, SPIRE2, MRPL14, CNPY2, PHAX, LAMTOR4, PSMA7, RNF7, TATDN1, TOMM6, MPLKIP, PSMB2,
PFDN1, PDCL3, MRPS15, PRR19, HYLS1, TMEM126A, RPP21, ROMO1, KLF17, BOLA2, CDC26, MRPL21, AC110926.4, MRPL57, EXOSC7, L3HYPDH, CTD-2054N24.1, DNAJC8, NDUFB6, UBL5, BOLA2B, CYP3A43, RP11-88I21.1, PSMD9, ATP6V1F,
PTGES3P2, SCNM1, ATP5MC2, TMEM147, TMEM258, RP11-345J4.5, RP11-432M8.17, HNRNPCL1, SERF1A, FOXR1, SNRPD3, SNRPF, WDR83OS, SSBP1, ZNF141, C19orf53, RP11-1035H13.3, NDUFA2, ZNF19, ENY2, GINS2, PSMD8, UQCR10, APRT, ANAPC11,
NUBPL, NHP2, MRPL32, PSMB1, SOD1, FTH1P22, FMC1, NOP10, CHCHD1, PKMP3, UQCC5, COX7A2, COX5B, ZNF843, NUBP2, MIF, ISCA2, SUMO2, PSMB6, SPC24, PTCD1, SLIRP, PIN4, GTF2A2, COA3,
MICOS13, ZNF716, EMG1, ATP5MC1, MRPL52, SNRPA1, ZNF816, NMT2, CEACAM22P, MPV17L2, ZNRD2, EMC3-AS1, FDX2, COX17, SNRPE, ATP5MF, RP11-566K19.12, EXOSC3, ATP5MK, BRIX1, ARGFX, EMC4, DNAJC15, UBE2B, BUD31,
IFT20, RP11-286N22.8, EIF2B3, UQCR11, COX7C, LSM6, TOMM5, AC007618.3, KHDC1P1, RP11-355K23B.1, RBX1, RPL36, ZMAT5, MRPL18, RHOXF2B, MRPS17, NDUFS5, KGD4, CCDC112, NDUFS6, BIK, SLC25A45, C12orf43, TRMT112, SNRPD1,
LSM3, DCTPP1, CLPP, PHPT1, SNRPG, POMP, TTC22, EBNA1BP2, UQCC6, AL590762.6, POLR3K, AL078584.1, NDUFAB1, HINT1, COX16, NDUFB10, UBE2C, CTC-550B14.1, PET100, RNF181, POLR2J, RPS19, RPS28, NDUFA7, NDUFS8,
NDUFC2-KCTD14, ZNF665, MRPL20, RPLP1, MALSU1, MRTO4, TIMM8A, ZIM3, NDUFA3, H2AZ1, SNU13, SH2D1B, CNIH4, NDUFB2, NDUFA11, LSM2, SNRPD2, SPCS1, PAM16, POLR2I, DUXA, MRPS23, METTL6, NPFFR1, BRDT,
PSMB5, ELOB, IFT22, SNRPC, MRPL48, CCNB3P1, NDUFAF8, BOLA3, CMC1, POP7, ATP5MJ, TOMM7, NME1, COX14, TMA7, COPS6, DPY30, SARNP, TRAPPC5, KHDC1, UBE2T, RPP30, PCLAF, MRPS21, TMEM256,
SF3B5, PARK7, TIMM17A, PIGP, RPL26L1, MRPL43, MRPS12, CKS1B, LYAR, CMB9-22P13.1, TIMM17B, NOL7, GPANK1, ELOC, PRDX2, POLR1G, NDUFB8, RABEPK, ATP5IF1, MRPS24, DSTNP2, PDE4C, MIS18A, TXNDC17
